Human coronavirus HKU1 (isolate N2): curated Gene Ontology annotations
Source: UniProt-GOA
Evidence codes: ISS sequence or structural similarity

cysteine-type deubiquitinase activity (molecular function, GO:0004843)
- 1a (Replicase polyprotein 1a): enables, ISS

methyltransferase cap1 activity (molecular function, GO:0004483)
- rep (Replicase polyprotein 1ab): enables, ISS

sialate O-acetylesterase activity (molecular function, GO:0001681)
- HE (Hemagglutinin-esterase): enables, ISS

host cell cytoplasm (cellular component, GO:0030430)
- rep: located in, ISS
